Organism: Homo sapiens
Source: miEAA, miRTarBase mature

microRNAs (4):
hsa-miR-26a-5p, hsa-miR-335-5p, hsa-miR-124-3p, hsa-miR-331-3p

microRNA set: ARHGEF1
